Organism: Homo sapiens
Source: Enrichr library DepMap WG CRISPR Screens Broad CellLines 2019
Set type: genes whose CRISPR knockout reduces the fitness of a cancer cell line
Resource: https://depmap.org/

Genes (366):
TVP23C, PRAMEF5, RILPL2, MYO18A, APC, NDUFS4, RNF123, SRD5A3, OPA1, HROB, WWTR1, SLC35B2, DFFB, STT3A, COG6, IRS2, MIEN1, VTA1, TAF12, FIS1, H4C12, GTF2I, SLC39A10, MAPKAP1, KMT2D,
CAND1, GTF2H2, C17orf58, KDM1A, WDR48, LIMD2, USH1G, ARL8B, NSRP1, VPS52, EGFR, ZBTB39, CCDC144NL, BAK1, NSMCE4A, DAXX, AP1G2, CLK2, H2BC18, TOX4, ADSS2, DDX19B, SAMHD1, OGFOD1, RFK,
KPNA6, LDB1, XYLT2, UBFD1, LEMD2, SGPP1, NOCT, RIPK3, DMRTA2, PSME2, NUPR2, PTMA, LINC02875, GPATCH1, TMEM240, IPPK, HS2ST1, IFNLR1, PFDN4, VPS16, SLC35G6, GATA3, BOLA2, EXTL3, COG7,
ATXN7L3, OSBP, SET, TFAP4, PRUNE1, BORCS7, MEAF6, NFATC2IP, OR2A1, EDEM2, KDSR, RPL13A, OST4, MPP3, RAC3, CTC1, ZNF335, DTX2, TAF4, ULBP3, LSM10, EGLN2, SUCO, TRAPPC2L, SYNPO2L,
ST20, CDC25B, CWC25, CREBBP, VPS4B, PTP4A2, NPIPB5, RHEB, MEN1, TMEM97, GATAD2A, CD2BP2, CARM1, RPUSD3, POTEC, RAD1, METTL23, TNS3, ZNF138, LIN37, MCIDAS, STN1, CHTF18, ATXN2L, ADAT3,
SMARCA5, INO80C, WDR83, LIAS, SNAP29, UMPS, BPTF, EAPP, AKIRIN1, OR1E2, LAMTOR1, CHLSN, SHC1, CEP68, SPTSSA, FOXM1, PPP1R14B, PSPH, LRRC73, TEAD3, CTBP2, EAF1, DNAJA1, CFAP97D1, ARHGAP11B,
TM7SF2, ATP5MC1, TBC1D28, TSLIG1, FLII, RELA, DDRGK1, PIP5K1A, RNASEH2B, MED31, RANBP3, DPPA3, TIPARP, ARHGAP5, OVCA2, PIAS1, SCAF8, SAP130, TNPO1, YME1L1, PI4KB, LIN54, ADAM11, TP53I3, VPS54,
GPX8, ARID3A, PPP1R3E, MED15, CNPY2, BORCS8, KIF2C, CTDNEP1, INO80B, LCN10, PDS5A, ELMO2, SCYL1, UBALD1, TMED10, GTF3C3, KLHL7, DDN, KAT6A, ALG8, CDK4, ABT1, RBM4, POLE3, TEPSIN,
RRAGA, BRPF1, PTAR1, ESRRA, DHX29, MRM2, TSC22D2, EXT2, ICMT, CEBPA, BCCIP, TAF13, TMEM165, DDX39B, NKX2-1, KMT5A, COIL, EXT1, OR3A3, SSR2, SHMT2, MSS51, YJEFN3, TPTE2, FRG1,
SLC4A5, HERC2, TRMT6, NAA40, PDCL, DOT1L, PSMF1, LIN52, EIF3J, LENG1, TAF1A, KIF18B, KRTAP21-1, JUN, RBX1, NBPF15, ARMC5, CUL7, OTX1, ZBTB7A, FOSL1, PDCD6IP, MEIOC, PHF23, ELOVL1,
UBE2S, KCNA10, BCL2L2, POLR1G, NFE2L2, TM9SF3, ZBTB12, ITGB5, ZNF24, ZNF593, RARRES2, REEP1, MBNL1, GTF2F1, MGA, CCDC106, TRNP1, YPEL1, LTBP3, ABCG1, MCRS1, UXS1, GUCD1, C16orf86, RBM23,
KMT2A, AP3M2, SETD1B, RRAGC, VPS4A, STK11, SOS1, ASH1L, PPCS, SUDS3, PPP1CC, KCTD10, OR4N4, KRTCAP2, ESPN, EML2-AS1, PGM3, RAB18, RPIA, UPF3A, MYCBP, NAGLU, LURAP1, PRAMEF17, ACTR3,
KXD1, SIAH1, NFIC, SMG8, KAT6B, ARHGDIA, PRMT7, DIDO1, NME6, TWF1, BLTP2, ACTR5, ERCC4, SIVA1, SNRPA, RFC1, NPIPA5, MXRA7, ERICH5, GPI, UBE2C, ELF2, SLC2A1, ATP5F1A, TBL1XR1,
EP300, PPP6R3, GOLGA8R, SPG21, CERS2, RSAD1, MEX3A, SMARCA4, CCDC144A, SLC1A5, NT5C, ACD, BCDIN3D, UGP2, GTF2IRD2, ITGAV, MAEA, RNASEH2A, CIAO2A, DDI2, CAMLG, SERF2, ZEB1, EGLN1, ZC3H7A,
CSH2, TAPT1, EEF1E1, SLX1A, ARHGAP11A, SPDYE1, MOGS, JTB, GOLGA6L6, STRA13, RBM12, SLC3A2, VCPIP1, SP2, TRMT61A, H2AC18

Gene set: NCI-H1648
